GO term: CAAX-protein geranylgeranyltransferase complex
Species: Candida albicans SC5314
Database: Gene Ontology annotations
Description: A heterodimeric enzyme, composed of an alpha and a beta subunit. Participates in the post-translational C-terminal modification of several small GTPases, allowing their targeting to the membrane.
Identifier: GO:0005953
Parent terms: is a intracellular protein-containing complex; is a transferase complex
Aspect: cellular component
Evidence codes: IBA biological aspect of ancestor; IDA direct assay

Genes annotated directly (2):
- CDC43 (protein geranylgeranyltransferase type I subunit): part of, IDA PMID:10899615; IBA
- RAM2 (bifunctional protein farnesyltransferase/protein geranylgeranyltransferase): part of, IBA
